# RNA transport

Organism: Rattus norvegicus
Source: Gene Ontology annotations
Aspect: biological process
Evidence codes: IBA biological aspect of ancestor; IMP mutant phenotype; ISO sequence orthology; ISS sequence or structural similarity

The directed movement of RNA, ribonucleic acids, into, out of or within a cell, or between cells, by means of some agent such as a transporter or pore.

Genes annotated directly (5):
- Ybx1 (Y box binding protein 1): involved in, ISS; ISO
- Sidt2 (SID1 transmembrane family, member 2): involved in, ISS; IBA; ISO
- Nxf7 (nuclear RNA export factor 7): involved in, ISO
- Hnrnpa2b1 (heterogeneous nuclear ribonucleoprotein A2/B1): involved in, IMP PMID:14523087; ISO
- Sidt1 (SID1 transmembrane family, member 1): involved in, IBA

Further genes annotated to more specific terms (100):
- Sarnp (SAP domain containing ribonucleoprotein)
- Ddx39a (DExD-box helicase 39A)
- Xpo5 (exportin 5)
- Nup214 (nucleoporin 214)
- Gle1l1 (GLE1 RNA export mediator like 1)
- Nxf5 (nuclear RNA export factor 5)
- LOC100911361 (heterogeneous nuclear ribonucleoprotein A3-like)
- Cpeb1 (cytoplasmic polyadenylation element binding protein 1)
- Eny2 (ENY2, transcription and export complex 2 subunit)
- Tomm20l (translocase of outer mitochondrial membrane 20 like)
- Xpot (exportin for tRNA)
- Borcs5 (BLOC-1 related complex subunit 5)
- Mrpl18 (mitochondrial ribosomal protein L18)
- Rae1 (ribonucleic acid export 1)
- Nup107 (nucleoporin 107)
- Slbp (stem-loop histone mRNA binding protein)
- ENSRNOG00000069815
- Alyref (Aly/REF export factor)
- Nxf3 (nuclear RNA export factor 3)
- Fxr1 (FMR1 autosomal homolog 1)
- Rbm33 (RNA binding motif protein 33)
- Pom121 (POM121 transmembrane nucleoporin)
- Da2-19 (uncharacterized LOC302729)
- Tgfbr2 (transforming growth factor, beta receptor 2)
- Chtopl1 (chromatin target of PRMT1-like 1)
- Mcm3ap (minichromosome maintenance complex component 3 associated protein)
- Srsf3 (serine and arginine rich splicing factor 3)
- Thoc2l (THO complex subunit 2-like)
- Iws1 (interacts with SUPT6H, CTD assembly factor 1)
- Ythdc1 (YTH N6-methyladenosine RNA binding protein C1)
- Tst (thiosulfate sulfurtransferase)
- Ddx39b (DExD-box helicase 39B)
- Zc3h11d (zinc finger CCCH-type containing 11D)
- Nup62 (nucleoporin 62)
- Eif4e (eukaryotic translation initiation factor 4E)
- Zfp36l1 (zinc finger protein 36, C3H type-like 1)
- Ncbp2 (nuclear cap binding protein subunit 2)
- Pabpn1 (poly(A) binding protein, nuclear 1)
- Fxr2 (FMR1 autosomal homolog 2)
- Phax (phosphorylated adaptor for RNA export)
- Nup62cl (nucleoporin 62 C-terminal like)
- LOC120096281 (heterogeneous nuclear ribonucleoprotein A3-like)
- Rbm8a (RNA binding motif protein 8A)
- Fyttd1 (forty-two-three domain containing 1)
- Slbpl (stem-loop binding protein like)
- Tomm20 (translocase of outer mitochondrial membrane 20)
- Ssb (small RNA binding exonuclease protection factor La)
- Qki (QKI, KH domain containing RNA binding)
- Thoc3 (THO complex subunit 3)
- Chtop (chromatin target of PRMT1)
- Ran (RAN, member RAS oncogene family)
- Rftn1 (raftlin lipid raft linker 1)
- Nup155 (nucleoporin 155)
- Thoc2 (THO complex subunit 2)
- Pom121l2 (POM121 transmembrane nucleoporin-like 2)
- Nxf1 (nuclear RNA export factor 1)
- Thoc5 (THO complex subunit 5)
- Ssbl1 (small RNA binding exonuclease protection factor La like 1)
- Thoc1 (THO complex subunit 1)
- Fmr1 (fragile X messenger ribonucleoprotein 1)
- Snupn (snurportin 1)
- Nxf2 (nuclear RNA export factor 2)
- Htt (huntingtin)
- Arc (activity-regulated cytoskeleton-associated protein)
- Pcid2 (PCI domain containing 2)
- Nxt1 (nuclear transport factor 2-like export factor 1)
- Nup188 (nucleoporin 188)
- Nup133 (nucleoporin 133)
- Magoh (mago homolog, exon junction complex subunit)
- Ddx25 (DEAD-box helicase 25)
- Eif4a3 (eukaryotic translation initiation factor 4A3)
- Peg10 (paternally expressed 10)
- LOC134485936 (zinc finger CCCH domain-containing protein 11A-like)
- Nup88 (nucleoporin 88)
- Gle1 (GLE1 RNA export mediator)
- Zc3h11a (zinc finger CCCH-type containing 11A)
- Hnrnpa3 (heterogeneous nuclear ribonucleoprotein A3)
- Nup85 (nucleoporin 85)
- Rasl2-9 (RAS-like, family 2, locus 9)
- Sem1 (SEM1 26S proteasome subunit)
- Thoc7 (THO complex subunit 7)
- Kpnb1 (karyopherin subunit beta 1)
- Tpr (translocated promoter region, nuclear basket protein)
- Rbm15b (RNA binding motif protein 15B)
- Rftn2 (raftlin family member 2)
- Nxt2 (nuclear transport factor 2-like export factor 2)
- Kif5c (kinesin family member 5C)
- Ncbp1 (nuclear cap binding protein subunit 1)
- Nup98 (nucleoporin 98 and 96 precursor)
- Nup93 (nucleoporin 93)
- Nutf2l1 (nuclear transport factor 2 like 1)
- Nup153 (nucleoporin 153)
- Xpo1 (exportin 1)
- Mapt (microtubule-associated protein tau)
- Nup160 (nucleoporin 160)
- Poldip3 (DNA polymerase delta interacting protein 3)
- Pnpt1 (polyribonucleotide nucleotidyltransferase 1)
- Ncbp3 (nuclear cap binding subunit 3)
- Zfp36 (zinc finger protein 36)
- Thoc6 (THO complex subunit 6)

Identifier: GO:0050658
Parent terms: is a nucleic acid transport; is a establishment of RNA localization
Child terms with annotated genes: RNA import into nucleus (4); RNA export from nucleus (73); dsRNA transport (2); RNA import into mitochondrion (5); mRNA transport (78); rRNA transport (3); snRNA transport (6); tRNA transport (6); miRNA transport (3)
